Disease: secondary myelodysplastic syndromes
Species: Homo sapiens
Database: DisGeNET, all sources
UMLS: C0280745
Class: Neoplastic Process

Score below 0.1, mostly text-mined (11):
- CSF3 (colony stimulating factor 3)
- RUNX1 (RUNX family transcription factor 1)
- CD34 (CD34 molecule)
- CCR7 (C-C motif chemokine receptor 7)
- CSF3R (colony stimulating factor 3 receptor)
- DNMT3A (DNA methyltransferase 3 alpha)
- MECOM (MDS1 and EVI1 complex locus)
- FANCB (FA complementation group B)
- KMT2A (lysine methyltransferase 2A)
- RARS1 (arginyl-tRNA synthetase 1)
- TPMT (thiopurine S-methyltransferase)
